Organism: Homo sapiens
Source: Alliance of Genome Resources disease annotations
Evidence codes: IAGP association of genotype and phenotype; IEA electronic annotation

Associated genes (1):
- NDUFAF4 (NADH:ubiquinone oxidoreductase complex assembly factor 4): implicated via orthology, IEA based on NdufAF4 (Dme) | implicated, IAGP

Disease: nuclear type mitochondrial complex I deficiency 15
A nuclear type mitochondrial complex I deficiency that has material basis in homozygous or compound heterozygous mutation in the NDUFAF4 gene on chromosome 6q16.1.
Identifier: DOID:0112077
Synonyms: MC1DN15; NDUFAF4-related condition
Parent terms: is a autosomal recessive disease; is a nuclear type mitochondrial complex I deficiency
